# Cervical dysplasia

Organism: Homo sapiens
Source: Enrichr library DisGeNET
Set type: genes associated with a disease
Resource: https://www.disgenet.org

Genes (26):
PTEN, RPS19, MCM5, IMP3, STAT3, PRDX3, BMI1, CDKN2A, GSTT1, CCNA1, REG3A, TP53, CDC6, HPGDS, LPIN1, POU4F3, IL10, EGFR, BCL2, RP9, PDAP1, ESR1, MTHFR, METTL9, CA9,
GSTM1
